# 4,4'-Diisothiocyanostilbene-2,2'-Disulfonic Acid

Organism: Homo sapiens
Source: Harmonizome dataset CTD Gene-Chemical Interactions
Set type: chemical
Association: gene-chemical associations by manual literature curation
Measurement: association by literature curation

An arenesulfonic acid that has formula C16H10N2O6S4. (Chemical Entities of Biological Interest Ontology, CHEBI_36511)

Genes (26):
- AICDA (activation induced cytidine deaminase)
- ALB (albumin)
- ANO6 (anoctamin 6)
- CASP3 (caspase 3)
- CFTR (CF transmembrane conductance regulator)
- CLCN3 (Cl-/H+ antiporter 3)
- CLCNKA (chloride voltage-gated channel Ka)
- CLCNKB (chloride voltage-gated channel Kb)
- CLIC1 (CLIC family member 1)
- IFNG (interferon gamma)
- IL12B (interleukin 12B)
- IL1B (interleukin 1 beta)
- MAPK8 (mitogen-activated protein kinase 8)
- MAPK9 (mitogen-activated protein kinase 9)
- PANX1 (pannexin 1)
- RAD51 (RAD51 recombinase)
- RARA (retinoic acid receptor alpha)
- SLC12A7 (solute carrier family 12 member 7)
- SLC19A1 (solute carrier family 19 member 1)
- SLC22A6 (solute carrier family 22 member 6)
- SLC46A1 (solute carrier family 46 member 1)
- SLC4A1 (solute carrier family 4 member 1 (Diego blood group))
- SLC4A4 (solute carrier family 4 member 4)
- SLC5A5 (solute carrier family 5 member 5)
- TP53 (tumor protein p53)
- VDAC1 (voltage dependent anion channel 1)

Link: http://ctdbase.org/detail.go?type=chem&acc=D017878
